# ZNF384_GM12878_hg19_1

Organism: Homo sapiens
Source: Harmonizome dataset ENCODE Transcription Factor Binding Site Profiles
Set type: transcription factor binding site profile
Association: gene-transcription factor binding site profile associations by binding of transcription factor near transcription start site of gene in cell line
Measurement: transcription factor DNA-binding by ChIP-seq

Genes (2163):
APOC4-APOC2, CCNB1IP1, MAPDA, CLDND2, CCDC34, AP5M1, GANC, COQ8B, SLX9, BRD3, AGPAT2, ENO2, FN1, C2orf69, ERG28, GALM, ENTPD7, AP4M1, BMS1, BHLHE40, ELP5, DCAF7, CETN4P, AGPAT1, ESRP2,
CRKL, COPS7B, CEP95, CEP70, GAB2, BTBD9, CHST12, BAZ1A, AKAP8, HROB, DDX31, CAMKK2, CDC26, FAM111A, CDIN1, ELL2, ACADM, FGFBP2, ATAD1, FAM20B, ALG13, AP4S1, EMC9, AKNA, FRMPD2,
CAHM, ESR1, FBXL8, ERCC4, CD79A, LINC01621, DNAH12, APC, CACUL1, DNASE1L3, EIF3D, CCL22, BCHE, ATP13A2, CLCC1, GAR1, FAM168B, DDX6, DOK4, DNAJC13, HDIP1, BTLA, CCDC90B, DAPK3, GDF15,
C2CD3, CISD2, CGRRF1, ARB2A, CCDC116, BCLAF1, FBL, CYP51A1, DCK, DESI1, FERMT2, EPSTI1, BMI1, DNASE2, DCAF17, GAS2L1, CENPS-CORT, C17orf100, COLEC11, EIF1, ANAPC5, ATM, FGFBP3, CYTH1, ASB8,
CKLF-CMTM1, RIMOC1, BNIP5, GCSAM, CLSTN3, BPNT1, C11orf58, CRLS1, EEIG1, ARV1, INTS13, COA4, ABTB2, C11orf68, C2orf42, ANKRD29, ACKR3, AHCTF1, BLNK, EIF2B4, FES, DCAF16, FTL, ERCC6L2, ARHGAP18,
C3orf18, EIF1AD, CYC1, CHKA, BBS4, MIR1915HG, AMFR, DNAJC24, FAM110A, GCHFR, AAR2, FBXO33, ADK, GCC2, ADIPOR1, ALDH1L2, ARCN1, CALM2, CARHSP1, CENPB, CDC25B, DUSP3, DNAJC16, CPOX, CD38,
EDRF1, EMP1, CTC1, NIPSNAP2, AK9, ATP7A, BLOC1S6, FBXO27, FAM151B, EIF4H, BNIP2, DDX1, C11orf24, AHSA2P, DRAM1, MIDEAS, COX16, FBXO30, SHISAL2A, FGD2, CACYBP, ANKRD30BL, DPF2, ANXA3, EFCAB6,
ANGEL2, DPH1, CIAPIN1, DMXL1, CIAO2B, BRIX1, ASPM, ERICH6, ALG10, ATF7IP, EMC4, EXOC3L4, AHCYL2, DTWD2, DEAF1, AGAP3, CCDC9, ARFGEF2, EIF2S3, COL6A4P1, ANKHD1-EIF4EBP3, BCL2A1, UTP25, ALDH4A1, BMPR1A,
EPHA2, CCNL2, ACOT4, CFDP1, CRY2, DAPK1, ABI3, CAMSAP1, DSE, AARS1, PABIR3, APOBR, EZH2, FIMP1, AMPD2, CEP112, GATA3, DZANK1, CNR2, FEM1C, APTX, MCUB, CD160, BUB1, FGD6,
CYB561D2, EIF3B, ERGIC3, ANKRD13C, CEBPE, CREB3L3, AP2A2, APOF, KYAT1, ZNG1E, B3GALT6, FLAD1, BSCL2, BLOC1S5, MTRES1, RHEX, CCM2, BLVRB, ARMCX5-GPRASP2, ABL1, ETV1, CORO7-PAM16, CEP44, DBNL, BLOC1S2,
FAM114A2, DKFZp434L192, CTHRC1, AGBL4, ARL6IP1, CYP39A1, FAM151A, ATXN7, CCDC13, FANK1, EEF1D, BPTF, DHX30, EIF2AK2, AASDHPPT, CCDC107, CC2D2A, ADRB1, ANO6, DECR2, FADD, FLI1, C8orf34, ETFB, AQR,
EHMT1, ARPP19, DKK2, ASXL1, ABCA1, BBS1, B3GNT1, CENPS, APOBEC3D, BTD, DENND1B, CISD3, FOXO3, ACYP2, FZD3, ERH, C1QL3, BKGD, AUP1, C9orf163, APCDD1L, AGPAT3, ATP5MF-PTCD1, ATG16L2, ASB2,
CDCA7L, COA6, EIF2AK3, EIF6, ATP2A3, CCNB2, DDX60, CDK10, CRCP, EXOC5, HAPSTR1, CREBL2, ELOF1, CLINT1, CLYBL, CRELD2, CTDP1, EIF2D, CACNA1E, AP1M1, ARHGAP17, CCT8, FGF9, FAM53A, CES2,
ANKRD46, EIF4E2, FBXW5, FLNA, ANO10, ARID2, ELAC2, B4GALT1, FUS, BAG5, ARMCX6, CENPQ, DCPS, ADAM22, DPF3, CIART, ATP5MF, AIP, DPY19L4, DCP1B, CDCA8, CNIH4, ANAPC15, CORO1B, ARHGAP26,
YWHAH-AS1, EPM2AIP1, CKAP2, CUTC, NCBP3, ACAP1, CTNNBL1, BST2, CTR9, ATPAF2, AMZ2P1, DTX3, CREBBP, BAIAP2L1, ABHD12, CXorf66, GALNT4, LINC02913, CCT5, CCNJ, B9D1, FIP1L1, ARFGAP3, C11ORF48, CNBP,
ABI1, ERCC3, ARMC12, CAGE1, DDX5, CDC6, BET1, CYTIP, AUTS2, CLOCK, CYRIA, ADTRP, DHDDS, ATIC, ATG16L1, DAP3, EXT2, AP2A1, FBXL19-AS1, COA5, C1orf216, CYP1B1, EP300, CCNG1, BFAR,
SLC49A4, DDX17, CEP250, SAMTOR, BSG, ANKRD54, FBXO46, FAM76B, ENO1-AS1, ACAA2, EBF1, ADNP2, CD320, ACBD6, ANXA5, BAD, DHTKD1, DDHD1, COMMD7, ADCK1, ARHGEF2, CXCR5, SIRAL2, CHST7, ARAP1,
CEP68, CYB5R5, COMMD3-BMI1, FLII, DCBLD1, CUL1, ABHD13, DPAGT1, FCRLA, DHRS4-AS1, DHX36, DARS2, BCO1, DDX11L2, COX20, EPRS1, CD22, ABR, ERBIN, AGPAT4, CYTH2, CDKL4, DDR2, BHLHA9, FNBP4,
CCDC97, FOS, CWC22, CLDN14, CD99P1, ACAD11, CBLL1, ANGPTL6, EDEM1, FBXO34, GABRB2, TSLIG2, TSLIG3B, ESYT2, ADH5, ABCA10, AP3M2, CFAP20, FOXC1, ABRAXAS1, FARP1, DDX25, CPN2, NOCT, CLTB,
CHD1L, ERMN, CEP20, CEPT1, C16orf46, DYNLRB1, SLF2, ARPC2, CAPZA1, ACTN1, ENKD1, C2orf68, EVI2A, DHRS3, FANCI, FUZ, CCDC186, GALNT3, DUS3L, FEZ1, C20orf96, CDR2L, ANKRD17, FGF11, EIF3E,
EXO1, CBR1, CHEK1, GATAD2B, ALDH5A1, BCKDHA, SPOUT1, AMD1, DLEU1, GDE1, CTPS2, AKAP1, BCS1L, FADS2, FBXO42, FLVCR1, DYNC2LI1, DAD1, DCDC1, ETV4, GET3, EIF4G3, FCMR, AGK, ERO1A,
G0S2, DNAH3, CMTR1, FZR1, DCLRE1A, ACTMAP, C1D, C1RL-AS1, CENATAC, FAM90A1, CYREN, FBXL5, EMG1, LINC02909, CBR3, ATG3, FLJ36000, ENOX2, FXYD5, SLEAR, MIMS2, ATP5F1E, CAPN7, ATR, APPL2,
DENND5A, BCL11B, FCGRT, COQ8A, CAB39, EIF3H, CYBRD1, INTS6L, CLK4, APEH, CCDC88A, DUSP16, CDK19, CASR, CMTM3, CNKSR3, C8G, RLIG1, ARHGAP19-SLIT1, GAS2, ABCA7, RAB5IF, CLDN22, CRTAP, ARMCX5,
RBIS, ANKRD39, CEP120, ATAD2, CNOT7, CRB2, G3BP1, CHD6, BLK, DHX34, BLOC1S5-TXNDC5, FGGY, AP5Z1, DEPDC5, CARD8, C3orf38, C9orf40, CCNDBP1, ANKRD49, CCNT2, BUD13, CREBRF, FBXW7, COLGALT1, FTH1,
ARHGAP11A, BOP1, GBA1, ODAD3, ADPRH, ARK2N, DNAJB6, TASL, FXR2, EVX2, APPBP2, FBXO43, AZIN1, ARID5B, ACTA2, CLNS1A, CPSF6, CARD11, CEBPD, BATF, CFAP418, LTAP1, ASNSD1, DNAJB9, CHD9,
ANKRD44, ANKRD11, ARHGAP10, DNAJC30, BASP1, ARFIP2, SGF29, CPAP, LINC02915, FBXO36, GAL3ST4, ABHD18, CUL3, FSIP1, BORA, COMTD1, ANKRD24, EXPH5, ACOT7, CMC1, AURKAIP1, DLX1, ATF3, BCKDHB, DIDO1,
CWF19L1, CCDC157, EIF2B5, DANCR, GCDH, ERV3-1, EIF3M, CIB1, COPS7A, EEF1E1, BIVM, ACTB, CCDC117, DNTTIP2, ATF5, CD96, CASP3, FOXRED1, CNIH1, CDC20B, DYRK1A, CASP6, ACO1, ATP10D, FBXL12,
CMPK1, FBXO4, FTSJ1, FLJ42102, ASNS, FBXL18, CERT1, AMZ2, CSE1L, FGR, CD52, FASTKD5, COX7C, FTCDNL1, CEMP1, DNAAF2, CPEB3, CORO7, EMC3, FIRRM, FITM2, CLEC2D, DCP1A, BTRC, BTN3A2,
FARSA, ARHGEF11, BCAS4, CPSF3, ABCB4, DNMT3A, AGO3, ECM2, DUSP1, KYAT3, ARF1, ARID4B, DDX21, FKBP10, CMTR2, EGR1, CGGBP1, DNAJC9-AS1, AFTPH, BANK1, EPS8, FBXL14, BAP1, E2F5, EXOSC8,
DROSHA, BUB1B, STMP1, DENND6A, ERI1, APOL2, ZFTA, EFCAB13, ANTXR2, EGOT, ARF4, DHX9, CCPG1, FOSB, GALNT11, CD27, ARHGDIB, FMNL2, COMMD6, RMP64, DOK2, GATD3, DNAJA1, ARID4A, APOO,
FKRP, CNPY3, DSCR9, CHMP6, ATG13, CLCN2, DDX56, CEP57, EIF2B1, ARAP2, CENPU, COX11, BDNF-AS, ANKRD28, CDC23, DRAM2, ABCC10, ARHGAP24, CSTF2T, CCDC22, CSNK1A1, CLIP4, CHCHD10, ARID5A, ACTR3,
CHCHD3, DUSP22, ASPSCR1, EMILIN2, FOXO1, CNOT6L, TRAPPC14, CTIF, CDC37, CCDC142, DXO, DDX42, ASCC1, C2CD5, CLDN24, ELMO1, ELP2, ALG14, DUS4L, EEF1A1, EPG5, CAAP1, FAM86C1P, CNP, VCF2,
ENDOG, DNAI2, AP3S2, ENSA, CYB561D1, CRYZ, ACAD8, DDX54, AGA, BIRC6, EXOSC2, FKBP7, FAM32A, CBLB, AOX1, GALNT2, FST, FLJ13224, GRK3, CANT1, CUL7, DLGAP5, AXIN2, DGKH, CARM1,
AURKB, ACSL1, ADI1, FANCM, CLEC6A, CNST, CATSPER4, B4GALT4, ADPGK, ATF7IP2, AZGP1, DNM1L, ACY1, ABHD11, C1GALT1C1, CDKN3, ANK2, DNAJC15, CEP131, ARL10, FDFT1, CEP85, ABHD10, ANKAR, AQP7,
EVC, COX10, ETV5, GAA, ATG101, DCAF4, RIOX1, APH1B, DIS3L2, ALDH18A1, CPNE3, ASB16-AS1, CCDC69, CDV3, ADAM19, ELAVL1, FBXO22, ECI1, ENO3, ADRM1, EXOSC5, FAM174B, DTNB, DPM3, ASTL,
FRK, FAF1, ATP8A1, ANAPC1, CSTF3, PSMA3-AS1, ACTR1B, NIBAN3, ARL5B, GAS2L3, BMS1P4, CXCR4, DYNC1H1, CUEDC1, AGO2, DIP2A, CRLF2, ACO2, C18orf54, CCNL1, C4orf46, ABHD5, CPS1, COPA, CDK5R1,
DOCK5, DIAPH1, E2F2, CD80, CTSO, ODAD1, BTG1, SNHG32, BABAM2, EPHX2, BAZ1B, CPNE8, CCNG2, EBI3, FAM133B, CLASRP, C14orf93, ATG4B, DPP9, RIGI, ASGR2, DNAJC27-AS1, ARRDC3, AP1G1, FBXO24,
REX1BD, C1GALT1, SINHCAF, GAK, FCSK, ANKRD12, FBXW9, MACIR, ADAR, BMP2K, GATAD1, APRT, DNAJC2, CETN3, APAF1, CROCCP2, CHN2, AK4, ATP6V0A1, ACAT2, ADARB2, E4F1, ARHGEF17, RUSF1, CFL2,
C11orf71, SELENOI, FXR1, FCHO1, ASAH1, DNMT1, DPYD, ARG2, CHST11, FARS2, CPT2, CAPG, CDK12, FBXO10, ALG12, APOBEC3H, ATP2B4, DBP, C4BPB, ADPRS, C12orf57, ALKBH1, BBIP1, ARL5A, EBP,
CENPE, RTL8C, COA1, DPY19L3, CDC14A, DAPP1, AIMP2, CCND3, CD164, CHERP, ECI2, CCDC28A, CDK17, ATRN, RPP38-DT, COPB1, AVL9, FSBP, FOXD1, AKT2, ETAA1, DBIL5P, COX15, TMEM250, DUSP14,
ARFGAP2, CYP11A1, AGER, CCDC6, CBFA2T3, CYB5R3, C9orf72, CHCHD7, FEM1A, DEGS2, FANCG, CLIC4, FBN1, ADAM10, ERCC5, CPNE1, E2F6, BTK, CLIC6, FLOT2, CCT6B, CDK14, ATP5F1D, ALG8, MISO1,
CD59, FOSL2, CDC42SE2, CFAP97D1, SLF1, COX18, AK2, CCDC137, DUSP10, DCAF15, CYB561A3, VPS35L, DNAJC1, ARHGEF1, DIPK1A, AK3, ATP1A1, ABCA5, MIR4453HG, E2F8, CBY1, CDCA7, E2F3, FLNB, AP4B1,
CCNK, ARPC3, CDK5RAP1, FOXP1, TRIR, GON7, BCL2L13, CUL4A, ACIN1, FLVCR1-DT, CXXC4, C16orf95, DPP8, FBXO38, DCTD, FRAS1, MIMS1, AKIRIN2, ALKBH3, DENND4A, FAM161A, ARHGAP15, CCDC150, CALCOCO1, CYBC1,
ARIH2, DLST, ABCD2, CCL3, CEP162, ANAPC10, DENND3, DHX33, INTS15, CCDC141, CCL1, ATP1B3, AKTIP, CCDC12, ETV6, CARS2, RETREG2, CGA, ATP8B3, ERGIC1, DOT1L, CHMP4B, ACSL5, DHRS4, CTH,
CPPED1, CEP290, CDADC1, FRS2, FRG1, CFL1, ANKRD33B, ACAP2, EIF4ENIF1, DAGLB, COLGALT2, HYCC1, EID2B, CCR1, CERS4, COPZ1, BAZ2B, GABPB1-IT1, ALPK1, AASDH, FANCA, FAM13B, CAD, EFNA5, CD79B,
TASOR2, ADAMTS16, FLVCR2, DHRS13, COX19, ERCC1, CD28, ADPRM, EPB41L5, GATC, DOCK2, ATP5MC2, C3, CWC27, GCNT2, B9D2, CRACR2A, CHD2, DPP3, FAAP24, DOLK, ARL3, EFR3A, CCDC163, CALCOCO2,
CDNF, C21orf58, GCLM, COMMD2, APLF, CFAP77, DOP1A, FOXP3, DDX47, AKAP13, DGKA, ATF7, CNDP1, HYCC2, ABCC1, C15orf40, ADAMTS6, ALAS1, AXDND1, BCL2L12, ENOPH1, CCDC102A, BCAT2, ANP32E, DLAT,
CA11, CAB39L, BACH1, CENPC, FYN, FAN1, ANKRD13A, ARHGEF6, ATOSA, DNAAF8, ABHD14A, ADGRE5, CLEC17A, DNAJC14, ARMCX4, EIF4G1, C6orf52, CDKL1, FAM184A, CEP164, CSDE1, FKBP4, ADCY2, CAMP, CYCS,
ABCE1, AKIP1, DUSP2, FBXW2, FCHSD2, CYP7B1, FAM3C, FKBP8, CMC2, GBP1, ACOX1, ATF1, GAD1, C18ORF21, CAPNS1, ALDH3B1, NKAPD1, CD200R1, FAS-AS1, ECE2, ARL6IP6, DTX4, AVPR2, BBS12, EMC1,
CYRIB, CIAO1, FMNL1, ANKRD65, GALC, DHX29, CNPPD1, ARID1A, FBXO5, ARHGAP42, C22orf46P, DMTF1, FANCC, ARAF, MTRFR, PRXL2A, CCNI, ATP5PB, CCDC82, DNAAF4-CCPG1, DUSP4, MRNIP, ATL3, AGBL3, VPS50,
C5orf63, EAPP, MIGA1, FGFR1, TOGARAM1, COG3, CD226, CCDC57, ATXN7L3B, CFAP69, ZNG1C, ANAPC16, C10orf71, ATP13A1, EIF2B3, DRC7, CDC34, CDKL3, ASF1A, CDK1, JHY, CCDC61, ARMC6, RTRAF, TENT5A,
ATP5F1A, BTAF1, COX7A2L, DNAH7, DCP2, CCDC18, C21orf91, CFAP46, FGFR1OP2, ZFTRAF1, BCAS2, C1QBP, EYA3, ANGPTL7, CERS5, ERC1, DGKI, FHAD1, EMD, ARSB, ETHE1, ASXL2, ACBD3, INKA2, CEP135,
BTG2, COX7A2, ATP13A3, FYTTD1, CFLAR, BCL2L11, BRD8, DIPK2A, EOLA1, CDCA5, EAF2, FUT4, C8orf76, FBXO6, DRG2, CIB2, FGF2, CAT, C16orf86, ARHGDIA, IFT38, ETNK1, G6PD, EXD2, ARHGAP1,
CXCR2, APOC4, EHHADH, ACTR2, EEF1E1-BLOC1S5, FAM167B, CAMKMT, CLPB, COG4, SPRING1, BLZF1, EPCIP-AS1, AFF1, CD46, ARL8B, FIBP, CENPH, COA8, ABHD3, EEPD1, ARF6, DDX50, C1orf220, GABARAPL2, CDT1,
CCR7, ESAM, DCPH1, FAM227B, ALDH16A1, GARS1, BET1L, CNOT2, CXorf58, FKBP3, CD63, ETFA, CD72, GALNT7, CEP19, ANKRA2, APPL1, FZD5, CRTC2, FGF8, ATXN1, COQ7, TEDC1, CNN2, CHL1,
C16orf54, CAND1, ARID3A, GAS1, ELL3, MTNAP1, CDC25A, CNOT11, ERAP1, APOBEC3C, ADAMTS10, CASK, GABPB1, ANP32B, CYB5D2, FKBP15, CROCCP3, CARF, FOCAD, RTL8A, ARGLU1, CORO1C, C1orf174, DGAT2, EDEM3,
DIS3, EPAS1, CIC, FEM1B, CROT, CALHM2, CDKN1B, AIRIM, FLJ25758, CHI3L1, BBC3, C5orf15, ADGRF3, FAM177B, B3GAT3, DNAJC27, PHAF1, DCUN1D5, ARHGAP19, COL12A1, ADA, ACACA, ERP27, CUL5, CA5BP1,
CHCHD1, AIG1, DNAJC9, FAM78A, C17orf58, APBA3, ABCA9, CAMLG, CRYZL1, EPC1, EEF2, CNOT4, VCF1, ADAMTS13, DICER1-AS1, AGFG2, DKKL1, ASCL1, ATP6V1G2, CKLF, FBXW11, POFUT4, POFUT3, ACTL6A, ANKS1A,
SELENOH, EI24, COQ3, EBPL, CTNS, CALU, BTF3L4, CREB1, EHD3, CLN5, FCRL5, GBE1, COPB2, ATP5MC3, ADAT1, CITED2, AP4E1, ADRB3, FAM194C, AP1S3, C9orf78, CNOT6, CCT4, MIX23, FBXO48,
CDK13, GDAP1, FAS, AP3S1, DDX19A, EXOC6B, BRWD1, BYSL, BORCS7, ARL13B, CCNI2, CAMSAP2, UQCC6, CCNT1, BTBD2, ATAD2B, ECHDC1, ERP29, DECR1, ARL14EP, GART, ANKRD31, DNAJC3, DOCK11, AFF4,
BCL10, CDC27, EGLN2, DSG2, AZIN2, CAMK2D, CFL1P1, BIRC2, EPS15, BEND4, ARHGAP31, ARPC1B, ECH1, AOPEP, ATP9B, CENPN, DNAJC7, FYCO1, DDX20, F5, CD83, DEDD, DNAJC19, ALDH2, CBX3P2,
CDK7, ANKS3, AAMDC, COPS5, EPM2A, CCDC50, CTNNA1, ADAT3, ABCD4, FUBP1, ATG10, ANKRD37, DDX39B, TMEM266, ESCO1, POLR1G, C1RL, C14orf119, CPSF2, CSRNP1, CRYBB2P1, ATP2C1, CD55, ATP6V0D1, CCDC39,
FBXL17, CTTN, EPHA4, FAHD1, FOXD2, CREBZF, EEIG2, AGO1, CXCR3, ATOX1, FAM78B, ANXA2R, DUSP18, ATPAF1, DMWD, EP400, EEF1G, CDK8, DRAP1, AP1AR, BCL7B, ARHGEF3, COQ9, DGAT2L6, BIRC3,
CDK16, CTSC, DDX60L, CDC123, CCDC62, CD48, CTDSPL2, ATXN2L, ARRB2, C18orf32, ERMARD, CUTA, CREB3, BNIP3L, CYP20A1, CCAR2, B2M, GABPA, ACER2, FAM216A, AUNIP, BAZ2A, CHCT1, CBX4, CDK5RAP2,
ODR4, GANAB, CCDC66, BEST4, CTNND1, CELF1, COX14, ARMC8, A4GALT, ARRDC1-AS1, CD244, ACAT1, DDX27, ATP6V1A, CD70, ARHGAP21, CATSPERE, ACVR2A, IL40, ERCC2, EIF4B, FLJ37035, DHX37, BBS10, ATE1,
COMMD3, C2CD2L, APIP, DENR, ATP11A, GBA2, CDH17, EXOG, XTBD1, ANKRD10, DMC1, ANAPC7, F2R, CCNB1, CDC42SE1, CATSPERD, EXO5, CIAO2A, CEP97, ANAPC13, CCR8, ALG3, CTNNB1, CFLAR-AS1, PALM2AKAP2,
DEPDC1B, CLASP2, CD37, DCUN1D3, FIS1, CREM, CHRNA5, ANKFY1, FLJ21408, CLK1, COQ10B, EEA1, APOC1, FBXO8, ABCA11P, CMTM6, COL19A1, CABIN1, FHIP1B, DDI2, PAX6-AS1, FUNDC1, ARNT, APOL6, BBS9,
CISD1, CCDC167, ANTKMT, BCL6B, TLE5, EXOSC3, EREG, CCDC85B, GADD45GIP1, ABHD14B, BCL11A, EXOC4, FAM135A, ARL6, CDC42, CCND2, TMEM267, ANGEL1, GAPDH, BCAT1, CCDC59, CHEK2, DAZAP2, DCUN1D1, FBXO11,
BTBD19, AGPS, AFMID, CENPT, EIF3L, DZIP3, FAM168A, COMT, CACNB3, CRX, CARNMT1, ADISSP, SPEN-AS1, CD200, CASP8AP2, CECR3, DVL2, C9orf43, EIF4A3, CCDC93, RMC1, C2orf15, DCAF8, CASS4, CD274,
DMAP1, ALDH1B1, CASP9, G6PC3, CREB3L2, ATPSCKMT, ARL1, FBXL3, FKBPL, ARHGAP11B, ACCS, FUCA2, VMA22, ALYREF, CTTNBP2NL, ERMP1, FAM120B, B4GALT5, CATIP, FBXL4, FAM167A, ABCA15P, CYB5R1, CHP1, BRAT1,
SPINDOC, CDIPT, EIF4E, C20orf203, COL26A1, GBA1LP, GRK2, DHODH, CHIC1, COX17, CHST13, CTSZ, GABPB2, FASTKD1, EIF4A2, DENND4B, FABP5P3, AKAP11, C12orf42, CNNM2, FBXL15, CD300LF, ELL, ALG9, CD300LB,
GADD45B, CUEDC2, CBX7, ANXA2, LINC02875, AP2M1, BORCS7-ASMT, DDX19B, DHX15, CDK9, CREB3L4, ATXN2, EXD1, PSME3IP1, CES3, DOHH, CEBPG, ELMOD3, CLUHP3, BRPF3, C19orf47, CACFD1, SHLD2, ASB9P1, ELOVL5,
MYG1, CDC37L1, CHD1, TMEM268, CHD4, GCN1, ACAA1, DUT, ARL15, ADAM17, ELK4, CBX6, DHRS7, FAM204A, FTX, CCNH, ACBD4, FAAH2, EDN1, ELK3, ALG10B, BRIP1, CLDND1, DYM, CSNK1G3,
FGF12, ERO1B, DAP, DNAJC11, BICD2, DCUN1D2, DOC2A, CXXC5, FMO4, APOBEC3B, EHD1, DNAJC8, DIP2B, AGPAT5, BTBD7, CDKN2C, CDCA4, ELP3, CABLES2, DDX55, FASTKD3, EIF3J, CTDNEP1, CCDC47, BCL2,
DEK, CENPL, COX5B, CYS1, CLIP2, CCDC174, FLYWCH2, BABAM1, ABRACL, DNTTIP1, DDX24, CD74, DALRD3, EGR3, DCAF12, CAPRIN1, EIF3G, DSN1, DPY19L1, CDC73, VPS26C, CHAF1A, CSNK1G2, CD58, COX8A,
GBP4, CCSER2, AAK1, ALKBH8, EXOC8, BANF1, FBXL2, BCR, CEP55, EXD3, EIF5B, CTSB, ADCK5, CX3CL1, CLECL1, CFAP90, CBFB, FNTA, ADGRG5, AMDHD2, CSPP1, ATP5PF, ABCB10, CCR10, ARMH1,
FHIP2A, EIF3A, ACADSB, ARF3, CALHM6, RNF32-DT, EPHA6, TASOR, CLTA, CDC5L, EOMES, C17orf75, APBB2, B4GALT7, EIF4G2, CYB5B, CLPX, ANKIB1, AZI2, CHD3, FSD2, CCDC171, FASTKD2, CENPM, CENPA,
PABIR1, DNAJB14, LRRC8C-DT, ABCF2, ARFRP1, COPG1, FERMT3, FAM53B, FAM76A, CD1A, ETFDH, ATF6, CERS6, EFHD1, DNAJA3, CHCHD5, CLDN12, DPH6, FAM169A, ALG5, GADD45G, ASF1B, ANG, CFAP298, AP1B1,
CCAR1, CHLSN, ATP6V0E1, DNM2, GOLM2, EYA1, DHRS7B, FAIM, ABI2, CDH1, ATP11B, C6orf62, FAM53C, CLSPN, DACT3, CLEC16A, BCL6, FOXJ3, FDXACB1, FDX1, ARHGAP9, CKS1B, DRC8, BTG3, FHOD1,
FIZ1, BLOC1S4, CCDC138, CEP43, MCRIP2, CHRAC1, CASP8, FRA10AC1, CD300A, FAM162A, ENY2, MINDY3, ANKRD40, COMMD4, CNPY4, FZD9, ABHD6, ATG12, AKR1A1, AOAH, CDC7, CFAP52, CLN3, FKBP14, DDX59,
DYNLL1, CRLF3, CASP7, DBF4, TMEM273, ILRUN, DDX3X, EPHB1, EIF1AX, AP3M1, CHMP2B, ELMO2, CAST, ERN1, C5orf22, CLP1, GALNT6, DPM1, ATF2, FKBP2, ATG4C, ECHDC2, FAM220A, DDB2, ACP5,
ABCB6, ENO1, DSTYK, CCL4, FMC1, ATP6V1B2, FANCD2, DHFR2, TIMCC, FSAF1, FBXO21, FFAR2, CCNF, CHMP7, ATL1, CLCF1, CBR4, ABCA12, CDK6, ADIPOR2, ADHFE1, DDX39A, LINC02716, CYP46A1, CNOT1,
CCT7, EFNB2, ALDH6A1, EGR2, CSAD, EBAG9, ATP6V0B, DDX52, DNAJC21, DNAJB12, DNAJC4, GALT, EMX2, CLTC, GBF1, WASHC3, BPGM, AHSA1, ATP6V1E1, DPH2, FIG4, FNDC11, ACSL3, DNAJB11, C10orf95,
BAG4, CFAP68, YJU2, FRYL, ARTN, DDX10, EPB41L2, CNOT10, COX6A1, CEP89, CALCRL, DTWD1, ARMC7, CBX1, ELP6, BARD1, ANAPC11, ANKHD1, CNDP2, CEP63, DERL2, SIRAL1, FDPS, AARSD1, DICER1,
CIDECP1, EMB, FHIP2B, DCTN6, ELP4, APOLD1, GCH1, CLIC2, FRG1BP, CBX3, COPS3, DDIT4, ANXA4, DHPS, EARS2, CHSY1, ALKBH4, DHRSX, COG5, ABCF3, BIN2, ADNP, GAPVD1, ERICH1, EIF1B,
DCTN5, STEEP1, CDH10, EEFSEC, STUM, BTF3, ARIH2OS, CD101, TOP6BL, CDON, ABHD14A-ACY1, DCLRE1B, DNAJC5, EVI2B, EIF3K, FNDC3A, DPH5, FOXK2, CCT6A2P, ERLIN2, CMAHP, AMACR, DCBLD2, EP400P1, CENPP,
CLPTM1L, CA4, DTD1, CPNE4, DLL3, CLPP, FAM131A, AGGF1, CLASP1, TRMO, BBX, CATSPERG, CTSA
